Organism: Caenorhabditis elegans
Source: WormEnrichr library Phenotypes WormBase 2018
Set type: genes associated with a phenotype

Genes (26):
plx-1, bar-1, rho-1, clec-209, eif-2alpha, mrck-1, col-77, hda-10, eif-2beta, ifet-1, eftu-2, unc-60, let-502, smp-1, K08B12.1, smp-2, eef-2, daf-4, mxl-2, ifg-1, F43G6.4, nhr-25, hda-1, pop-1, F56A4.2,
F53E2.2

Gene list: rays displaced WBPhenotype:0000298
